# ubiquitin-like modifier activating enzyme activity

Organism: Mus musculus
Source: Gene Ontology annotations
Aspect: molecular function
Evidence codes: IEA electronic annotation

Catalysis of the activation of small proteins, such as ubiquitin or ubiquitin-like proteins, through the formation of an ATP-dependent high-energy thiolester bond.

Genes annotated directly: enables, IEA (11):
- Atg7 (autophagy related 7)
- Mocs3 (molybdenum cofactor synthesis 3)
- Nae1 (NEDD8 activating enzyme E1 subunit 1)
- Sae1 (SUMO1 activating enzyme subunit 1)
- Uba1 (ubiquitin-like modifier activating enzyme 1)
- Uba1y (ubiquitin-activating enzyme, Chr Y)
- Uba2 (ubiquitin-like modifier activating enzyme 2)
- Uba3 (ubiquitin-like modifier activating enzyme 3)
- Uba5 (ubiquitin-like modifier activating enzyme 5)
- Uba6 (ubiquitin-like modifier activating enzyme 6)
- Uba7 (ubiquitin-like modifier activating enzyme 7)

Identifier: GO:0008641
Parent terms: is a ligase activity, forming carbon-sulfur bonds; is a catalytic activity, acting on a protein; is a ATP-dependent activity
Child terms with annotated genes: ubiquitin activating enzyme activity (3); Atg12 activating enzyme activity (1); Atg8 activating enzyme activity (1); FAT10 activating enzyme activity (1); NEDD8 activating enzyme activity (2); ISG15 activating enzyme activity (1); SUMO activating enzyme activity (2); URM1 activating enzyme activity (1); UFM1 activating enzyme activity (1)
